Organism: Homo sapiens
Source: Gene Ontology annotations
Aspect: molecular function
Evidence codes: EXP inferred from experiment; IBA biological aspect of ancestor; IDA direct assay; IEA electronic annotation; IMP mutant phenotype; NAS non-traceable author statement; TAS traceable author statement

Genes annotated directly (3):
- PANK3: enables, IMP PMID:17631502; IDA PMID:20797618; IMP PMID:27555321; IDA PMID:30927326; 2 more
- PANK1: enables, IDA PMID:14523052; EXP PMID:17631502; EXP PMID:36983025; IEA; 1 more
- PANK2: enables, IMP PMID:15659606; IMP PMID:16272150; IMP PMID:17242360; EXP PMID:17825826; 4 more

Shown not to apply (1):
- PANK4: enables, IMP PMID:30927326; IBA

Complexes and other annotated entities (4):
- Cytoplasmic Pantothenate kinase 2 complex: enables, NAS PMID:15659606
- Mitochondrial Pantothenate kinase 2 complex: enables, NAS PMID:15659606
- Pantothenate kinase 1 complex: enables, IDA PMID:17631502
- Pantothenate kinase 3 complex: enables, IDA PMID:17631502

GO term: pantothenate kinase activity
Catalysis of the reaction: ATP + pantothenate = ADP + D-4'-phosphopantothenate.
Identifier: GO:0004594
Parent terms: is a kinase activity; is a phosphotransferase activity, alcohol group as acceptor
